# KCNIP3 (potassium voltage-gated channel interacting protein 3)

Organism: Homo sapiens
Source: ChEA3, ARCHS4 co-expression library
Content: the 300 genes whose expression follows the factor's most closely across public RNA-seq samples

Co-expressed genes (300):
CAMK2A FAIM2 PACSIN1 UNC5A PNMA8B LYNX1 GRIN1 DNM1 NCS1 TPPP ADGRB2 PRKAR1B BRSK1 SLC17A7 KCNJ9 SLC6A17 SYN1 CEND1 PHF24 SNCB PHYHIP SNPH FAM163B B3GAT1 NGEF
MAP1A DLG4 PSD KCNQ2 PPP2R2C STX1B KIF5A GABBR1 DDN MGAT5B LGI3 ASPNAT KCNJ4 CLIP3 NPTXR MAPK8IP1 ADGRB1 KIF1A SYNGR1 ATP1A3 CLSTN1 CA11 TMEM151B JPH3 CALM3
MTSS2 CPLX1 CNTNAP1 CHRM1 FBXL16 SCAMP5 ARHGEF4 ARNT2 NCDN SLC22A17 SYP SCD5 KNDC1 TMEM59L RPH3A CPLX2 RUNDC3A NRXN2 MAPK8IP2 SLC25A23 RAB6B RIMS3 SEPTIN5 OLFM1 CASKIN1
NDRG4 NRGN MAP3K10 SOX8 HPCAL4 DIRAS1 IQSEC3 SLC12A5 RAB3A STXBP1 NYAP1 HCN2 BSN JPH4 THRA UNC13A KCNA2 GNAO1 ELFN2 IQSEC2 CADM3 PALM PDZD4 SV2A LMTK3
AK5 SYN2 CLSTN3 KCNT1 EXTL1 PPFIA3 CSPG5 KCNH3 RAPGEF4 LRRC4B EPN2 ADGRL1 TTBK1 PIANP THY1 ABCA2 ADORA1 PIP5K1C ABR TNK2 OLIG1 NDRG2 ANKRD24 MTURN ARHGEF25
KCNS1 PLEKHB1 MAPRE3 MAPK8IP3 MAPT SULT4A1 PITPNM3 HAPLN4 CAMK2B SLC8A2 LRTM2 ATP2B3 AGAP2 SEPTIN8 LINGO1 SCN2B FAM131B KIF3C STMN3 GABRD NSMF DLGAP3 GDI1 TOM1L2 SHC3
VAMP2 PDE2A PKD1 SHANK1 RBFOX1 ZCCHC24 RIMS4 ADAM11 SPTBN4 KLC2 SV2B DLGAP1 CDK5R2 EVI5L ACAP3 PCDHGC3 TNR TUBB4A SRCIN1 NAPB RAP1GAP GAS7 ATCAY MPPED1 PI4KA
KIAA0513 DOCK3 SPOCK1 PDXP FBXO41 IDS ADCY1 TMEM151A KIFC2 EPB41L1 DGKZ VSTM2B SPTBN2 CACNG3 APLP1 MMP17 KIAA1549L PCDHGC5 CLIP2 GIT1 SYT11 ATP13A2 CHST1 ATP1A2 BRSK2
ARHGDIG SPTAN1 ATP2B2 HRH3 KCNF1 RUSC2 TMOD2 BCL2L2 SMIM10L2A TAFA5 CAMKK1 APBB1 PAQR6 RNF112 CAMK2N1 ENHO CABP1 TMEM130 CEP170B DAAM2 LMTK1 CDH22 GALNT17 IGSF8 ATN1
SHISA7 CHD5 SEPTIN3 DNAJC6 LRP3 MBP FAM168A HPCA SLC6A1 SNAP91 NLGN2 OLFM2 RASGRF1 PRKCG DNAJB2 PRRT2 STX1A MEGF8 ZBTB47 BCAN SMIM10L2B CA10 CTNND2 DCTN1 ARF3
NRSN2 TMEM179 GABBR2 GPR37L1 ZDHHC22 FAM219A APBA1 SPARCL1 CIT PNMA3 ZNF365 CACNG7 CRTC1 ITPK1 ASPHD1 DUSP8 GPRC5B DIRAS2 TEF RHOBTB2 CADM2 HIP1R PNCK NPTX1 CRACDL
OLIG2 AGAP1 SLC25A22 DKK3 TOLLIP NRCAM BAALC PPFIA4 CTIF CAMTA2 FXYD6 VSTM2L PLXNB3 HSPA12A NMNAT2 RBFOX3 CDK18 SYT7 ATP9A CADM4 MOBP KCNJ10 SHISAL1 ATP6V0E2 NFIX
